Organism: Rattus norvegicus
Source: Alliance of Genome Resources disease annotations
Evidence codes: IEA electronic annotation

Associated genes (1):
- Atp7a (ATPase copper transporting alpha): implicated via orthology, IEA based on ATP7A (Hsa), Atp7a (Mmu)

Disease: X-linked distal spinal muscular atrophy 3
A spinal muscular atrophy characterized by slowly progressive atrophy and weakness of distal muscles of hands and feet with absence of cognitive, pyramidal, or sensory impairment that has material basis in homozygous or hemizygous mutation in ATP7A on Xq21.1.
Identifier: DOID:0111196
Synonyms: ATP7A-related distal motor neuropathy; DSMAX; HMNX; SMAX3; X-linked dHMN3; X-linked distal hereditary motor neuronopathy
Parent terms: is a X-linked recessive disease; is a spinal muscular atrophy
